Organism: Rattus norvegicus
Source: Rat Genome Database disease ontology annotations
Evidence codes: ISO sequence orthology

Genes annotated directly (1):
- Nup107 (nucleoporin 107): ISO from OMIM; ISO from ClinVar PMID:25741868

Disease: nephrotic syndrome type 11
A familial nephrotic syndrome characterized by onset in the first decade of life of steroid resistant progressive renal disease that has material basis in homozygous or compound heterozygous mutation in the NUP107 gene on chromosome 12q15.
Identifier: DOID:0080385
Synonyms: NPHS11
Parent terms: is a autosomal recessive disease; is a familial nephrotic syndrome
